Disease: brucellosis
Species: Mus musculus
Database: Alliance of Genome Resources disease annotations
Description: A primary bacterial infectious disease that is caused by the bacteria of the genus Brucella, when humans come in contact with contaminated animals or animal products or ingestion of infected food products. The disease has symptom fever, has symptom sweat, has symptom headache, has symptom back pain, has symptom physical weakness, has symptom joint pain and has symptom fatigue.
Identifier: DOID:11077
Synonyms: brucelloses; Cyprus fever; Cyprus fevers; Malta fever; Maltese fever; pulmonary brucelloses
Parent terms: is a primary bacterial infectious disease; is a Gram-Negative Bacterial Infections
Evidence codes: IEA electronic annotation

Associated genes (3):
- Cd163 (CD163 antigen): marker via orthology, IEA based on CD163 (Hsa)
- Ifng (interferon gamma): marker via orthology, IEA based on IFNG (Hsa)
- Pde4a (phosphodiesterase 4A, cAMP specific): marker via orthology, IEA based on Pde4a (Rno)
